GO term: regulation of mast cell apoptotic process
Species: Gallus gallus
Database: Gene Ontology annotations
Description: Any process that modulates the frequency, rate, or extent of mast cell apoptotic process.
Identifier: GO:0033025
Parent terms: is a regulation of immune system process; is a regulation of myeloid cell apoptotic process; is a regulation of leukocyte apoptotic process
Regulates: regulates mast cell apoptotic process
Aspect: biological process
Evidence codes: IEA electronic annotation

Genes annotated directly (1):
- ADAM17 (ADAM metallopeptidase domain 17): involved in, IEA
